Organism: Xenopus laevis
Source: Gene Ontology annotations
Aspect: biological process
Evidence codes: ISS sequence or structural similarity

Genes annotated directly (1):
- pik3r5.S (phosphoinositide-3-kinase regulatory subunit 5 S homeolog): acts upstream of or within, ISS

Further genes annotated to more specific terms (1):
fzd4.S

GO term: positive regulation of MAP kinase activity
Any process that activates or increases the frequency, rate or extent of MAP kinase activity.
Identifier: GO:0043406
Synonyms: positive regulation of mitogen activated protein kinase activity; positive regulation of mitogen-activated protein kinase activity; up regulation of MAPK activity; up-regulation of MAPK activity; upregulation of MAPK activity
Parent terms: is a regulation of MAP kinase activity; is a positive regulation of MAPK cascade; is a positive regulation of protein serine/threonine kinase activity
Child terms with annotated genes: positive regulation of JUN kinase activity (1)
